Organism: Homo sapiens
Source: Enrichr library Rummagene signatures
Set type: gene sets mined from supplementary tables of open-access papers
Resource: https://rummagene.com/

Labelled down (10):
CD177, CYP3A5, DAPL1, DUOXA1, KRT15, SCGB1A1, SLC14A1, TGM4, UPK1A, VSNL1

Set: PMC9736264-cells-11-03776.nxml--Down-Regulated
Study: PMC9736264
